Organism: Macaca mulatta
Source: Gene Ontology annotations
Aspect: molecular function
Evidence codes: IEA electronic annotation; ISS sequence or structural similarity

Genes annotated directly (1):
- FMO3 (flavin containing dimethylaniline monoxygenase 3): enables, IEA; ISS

GO term: albendazole monooxygenase activity
Catalysis of the reaction: albendazole + H+ + NADPH + O2 = albendazole S-oxide + H2O + NADP+.
Identifier: GO:0047638
Parent terms: is a oxidoreductase activity, acting on paired donors, with incorporation or reduction of molecular oxygen, NAD(P)H as one donor, and incorporation of one atom of oxygen
